Organism: Saccharomyces cerevisiae S288C
Source: Gene Ontology annotations
Aspect: biological process
Evidence codes: IEA electronic annotation; IGI genetic interaction; IMP mutant phenotype; IPI physical interaction

Genes annotated directly (4):
- CDC42 (Rho family GTPase CDC42): involved in, IMP PMID:11595741; IGI with EXO70 PMID:19955214; IPI with EXO70 PMID:19955214
- KIN1 (serine/threonine protein kinase KIN1): involved in, IGI with SEC3 PMID:15563607; IGI with RHO3 PMID:15563607; IGI with SEC4 PMID:15563607; IGI with SEC1 PMID:15563607; 7 more
- KIN2 (serine/threonine protein kinase KIN2): involved in, IGI with SEC3 PMID:15563607; IGI with RHO3 PMID:15563607; IGI with SEC4 PMID:15563607; IGI with SEC1 PMID:15563607; 7 more
- RHO3 (Rho family GTPase RHO3): involved in, IMP PMID:10588647; IGI with EXO70 PMID:19955214; IPI with EXO70 PMID:19955214; IGI with SEC4 PMID:8852836

GO term: positive regulation of exocytosis
Any process that activates or increases the frequency, rate or extent of exocytosis.
Identifier: GO:0045921
Synonyms: up regulation of exocytosis; up-regulation of exocytosis; upregulation of exocytosis
Parent terms: is a regulation of exocytosis; is a positive regulation of secretion by cell
Regulates: positively regulates exocytosis
